regulation of mitotic cell cycle
Caenorhabditis elegans, Gene Ontology annotations

Any process that modulates the rate or extent of progress through the mitotic cell cycle.

Identifier: GO:0007346
Synonyms: mitotic cell cycle modulation; mitotic cell cycle regulation; modulation of mitotic cell cycle progression; regulation of mitotic cell cycle progression; regulation of progression through mitotic cell cycle
Parent terms: is a regulation of cell cycle
Regulates: regulates mitotic cell cycle
Child terms with annotated genes: regulation of mitotic nuclear division (24); regulation of mitotic cell cycle, embryonic (16); negative regulation of mitotic cell cycle (41); positive regulation of mitotic cell cycle (32); regulation of cell cycle switching, mitotic to meiotic cell cycle (1); regulation of mitotic cell cycle phase transition (68); regulation of mitotic spindle checkpoint (8); regulation of mitotic DNA damage checkpoint (3)
Aspect: biological process
Evidence codes: IBA biological aspect of ancestor; IMP mutant phenotype; NAS non-traceable author statement

Genes annotated directly (18):
- apc-1 (Anaphase-promoting complex subunit 1): involved in, NAS PMID:11861581
- apc-10 (Anaphase-promoting complex subunit 10): involved in, NAS PMID:11861581
- apc-11 (Anaphase-promoting complex subunit 11): involved in, NAS PMID:11861581
- apc-2 (Anaphase-promoting complex subunit 2): involved in, NAS PMID:11861581
- cdc-26 (Anaphase-promoting complex subunit CDC26): involved in, NAS PMID:11861581
- egl-43 (Zinc finger protein egl-43): involved in, IMP PMID:17215301; IMP PMID:32203506
- emb-1 (Anaphase-promoting complex subunit emb-1): involved in, NAS PMID:11861581
- emb-27 (Cell division cycle protein 16 homolog): involved in, NAS PMID:11861581
- emb-30 (Abnormal embryogenesis protein 30): involved in, NAS PMID:11861581
- gad-1 (Gastrulation defective protein 1): involved in, IMP PMID:9659931
- gfi-3 (Protein gfi-3): involved in, NAS PMID:11861581
- lmn-1 (Lamin-1): involved in, IMP PMID:11071918
- mat-1 (Cell division cycle protein 27 homolog): involved in, NAS PMID:11861581
- mat-3 (Cell division cycle protein 23 homolog): involved in, NAS PMID:11861581
- par-5 (14-3-3 domain-containing protein;14-3-3-like protein 1): involved in, IMP PMID:11784094
- sam-4 (BLOC-1-related complex subunit 5): involved in, NAS PMID:11861581
- sma-5 (Mitogen-activated protein kinase sma-5;Protein kinase domain-containing protein): involved in, IMP PMID:15944183
- such-1 (Suppressor of spindle checkpoint defect 1): involved in, NAS PMID:11861581

Genes annotated directly: involved in, IBA (5):
ints-13 prk-1 ran-3 cdkr-3 prk-2

Complexes and other annotated entities (1):
- Anaphase-promoting complex: involved in, NAS PMID:11861581

Further genes annotated to more specific terms (101):
air-2, atx-2, bir-1, bub-1, bub-3, cdc-14, cdc-25.1, cdc-25.2, cdc-25.3, cdc-25.4, cdc-48.1, cdk-1, cdk-2, cdk-4, cdt-2, chk-1, chk-2, chkr-2, cki-1, cks-1, csc-1, cul-1, cyb-3, cyd-1, cye-1,
czw-1, dpff-1, dpl-1, egl-44, egl-46, eme-1, fbf-1, fcd-2, figl-1, gei-17, gld-2, gld-3, ham-3, him-17, hpr-17, hpr-9, kin-33, kin-34, klp-7, knl-1, lcmt-1, let-526, lin-35, lrr-1, mog-2,
mre-11, mus-81, nabp-1, nhr-67, npp-1, npp-13, npp-16, npp-19, npp-3, npp-7, pab-1, pbrm-1, phf-10, polh-1, pph-6, pptr-2, prg-1, psme-3, rod-1, rpb-6, san-1, saps-1, sel-13, smk-1, snfc-5,
spat-1, spd-5, spdl-1, swsn-1, swsn-2.2, swsn-3, swsn-4, swsn-6, swsn-7, swsn-9, szy-20, taf-10, taf-4, taf-9, tbg-1, tipn-1, tres-1, txt-2, ubxn-3, uri-1, wee-1.1, wee-1.3, Y43D4A.6, zfyv-19, zwl-1,
zyg-1
